microRNA set: GPI anchor binding
Species: Homo sapiens
Database: miEAA, miRPathDB GO Molecular function mature

microRNAs (1):
- hsa-miR-6778-3p
